Disease: mitochondrial complex III deficiency nuclear type 3
Species: Rattus norvegicus
Database: Alliance of Genome Resources disease annotations
Description: A mitochondrial complex III deficiency that has material basis in homozygous mutation in the UQCRB gene on chromosome 8q22.
Identifier: DOID:0080112
Synonyms: MC3DN3
Parent terms: is a mitochondrial complex III deficiency
Evidence codes: IEA electronic annotation

Associated genes (2):
- Uqcrb (ubiquinol-cytochrome c reductase binding protein): implicated via orthology, IEA based on UQCRB (Hsa)
- Uqcrbl2 (ubiquinol-cytochrome c reductase binding protein like 2): implicated via orthology, IEA based on UQCRB (Hsa)
